# ENOX1-AS2

Organism: Homo sapiens
Source: Enrichr library lncHUB lncRNA Co-Expression
Set type: genes whose expression correlates most with the named gene across public RNA-seq samples
Resource: https://amp.pharm.mssm.edu/lnchub/

Genes (100):
ACYP2, ALDOC, AMER2, ATP1A2, ATP1B2, BAALC, CCDC163, CERS1, CTNND2, DBX2, DCLK2, DIPK1C, DNAAF19, DTNA, ENHO, FAM107A, FAM181B, FAM187A, FEZ1, FGF1, FMN2, GABARAPL2, GDF1, GFAP, GPM6A,
GPM6B, GPR37L1, GPRC5B, HEPACAM, HEPN1, IL17D, IQCJ-SCHIP1, IQCK, JAM2, KCNJ10, KLHL32, LIX1, MAGI2, METRN, MIR9-1HG, MLC1, MRO, NACC2, NDP, NDRG2, NIM1K, NKAIN4, NTSR2, PAQR6, PCDHGA1,
PCDHGA10, PCDHGA11, PCDHGA12, PCDHGA2, PCDHGA3, PCDHGA4, PCDHGA5, PCDHGA6, PCDHGA7, PCDHGA8, PCDHGA9, PCDHGB1, PCDHGB2, PCDHGB3, PCDHGB4, PCDHGB5, PCDHGB6, PCDHGB7, PCDHGC4, PCDHGC5, PCYT1B, PEA15, PLEKHB1, PON2, PPP2R2B,
PSD2, PURG, RAB41, RFTN2, RFX4, RGMA, RND2, SCD5, SCHIP1, SCRG1, SERP2, SFXN5, SLC1A3, SLC25A53, SLCO1C1, SNN, SPARCL1, SRI, SYT11, TEX26, THRA, TSC22D4, TTYH1, VXN, WASF3
